AMsoL
Caenorhabditis elegans, Alliance of Genome Resources curated wild-type expression

Amphid socket cell, left

Identifier: WBbt:0003931
Parent terms: is a amphid socket cell; part of anterior ganglion (ant); part of amphid left sensillum

Genes expressed here (35):
- grl-6 (Ground-like domain-containing protein): (Nematoda Life Stage, in situ reporter) PMID:15338614
- egl-19 (Voltage-dependent L-type calcium channel subunit alpha): (Nematoda Life Stage, in situ reporter) PMID:15338614
- daf-6 (SSD domain-containing protein): (Nematoda Life Stage, in situ reporter) PMID:15935778
- dpy-31 (Zinc metalloproteinase dpy-31): (Nematoda Life Stage, in situ reporter) PMID:15579684
- abt-4 (ABC transporter domain-containing protein): (Nematoda Life Stage, in situ reporter) PMID:15338614
- srp-2 (Serpin domain-containing protein): (Nematoda Life Stage, in situ reporter) PMID:15338614
- alr-1 (Homeobox ARX homolog alr-1): (Nematoda Life Stage, in situ reporter) PMID:16055504
- srab-8 (Serpentine Receptor, class AB (Class A-like)): (Nematoda Life Stage, in situ reporter) PMID:29293491
- sru-19 (Serpentine Receptor, class U): (Nematoda Life Stage, in situ reporter) PMID:15338614
- rig-1 (neuRonal IGCAM): (Nematoda Life Stage, in situ reporter) PMID:19341471
- F44A2.3 (Lipid-binding serum glycoprotein C-terminal domain-containing protein): (Nematoda Life Stage, in situ reporter) PMID:17875205
- pqbp-1.1 (WW domain-containing protein): (Nematoda Life Stage, in situ reporter) PMID:15338614
- unc-53 (Adapter protein unc-53;Calponin-homology (CH) domain-containing protein): (Nematoda Life Stage, in situ reporter) PMID:12091307
- mab-31 (Male abnormal protein mab-31): (Nematoda Life Stage, in situ reporter) PMID:20687916
- ztf-16 (Zinc finger protein ztf-16): (Nematoda Life Stage, in situ reporter) PMID:22298710
- ZK792.4 (ANK_REP_REGION domain-containing protein): (Nematoda Life Stage, in situ reporter) PMID:15338614
- mask-1 (Ankyrin repeat and KH domain-containing protein mask-1;K Homology domain-containing protein): (Nematoda Life Stage, in situ reporter) PMID:15338614
- wrt-6 (Warthog protein 6 N-product): (Nematoda Life Stage, in situ reporter) PMID:10523520
- srsx-30 (G-protein coupled receptors family 1 profile domain-containing protein): (Nematoda Life Stage, in situ reporter) PMID:29293491
- grl-10 (Ground-like domain-containing protein): (Nematoda Life Stage, in situ reporter) PMID:15338614
- grl-2 (Ground-like domain-containing protein): (Nematoda Life Stage, in situ reporter) PMID:15338614
- gon-14 (HAT C-terminal dimerization domain-containing protein): (Nematoda Life Stage, in situ reporter) PMID:15133127
- hlh-29 (BHLH domain-containing protein): (Nematoda Life Stage, in situ reporter) PMID:17258327
- srh-270 (Serpentine Receptor, class H): (Nematoda Life Stage, in situ reporter) PMID:29293491
- lite-1 (High-energy light unresponsive protein 1): (Nematoda Life Stage, in situ reporter) PMID:25640076
- ant-1.4 (ADP/ATP translocase): (Nematoda Life Stage, in situ reporter) PMID:18498090
- rhr-1 (Ammonium transporter AmtB-like domain-containing protein): (Nematoda Life Stage, in situ reporter) PMID:15338614
- enol-1 (Enolase): (Nematoda Life Stage, in situ reporter) PMID:15338614
- grl-17 (Ground-like domain-containing protein): (Nematoda Life Stage, in situ reporter) PMID:15338614
- itr-1 (Inositol 1,4,5-trisphosphate receptor itr-1): (Nematoda Life Stage, in situ reporter) PMID:11237590
- grl-12 (Ground-like domain-containing protein): (Nematoda Life Stage, in situ reporter) PMID:17076889
- mir-235 (ncRNA): (Nematoda Life Stage, northern) PMID:23644454
- unc-33 (Amidohydrolase-related domain-containing protein;Protein unc-33): (Nematoda Life Stage, in situ reporter) PMID:11493519
- grd-15 (Ground-like domain-containing protein): (Nematoda Life Stage, in situ reporter) PMID:15338614
- nas-37 (Zinc metalloproteinase nas-37): (Nematoda Life Stage, in situ reporter) PMID:15539494
